larval gustatory receptor neuron of the posterior pharyngeal sense organ
Drosophila melanogaster, Alliance of Genome Resources curated wild-type expression

Gustatory receptor neuron that innervates the larval posterior pharyngeal sense organ.

Identifier: FBbt:00100149
Synonyms: gustatory receptor neuron of the hypopharyngeal organ; larval hypopharyngeal organ gustatory receptor neuron
Parent terms: is a sensory organ cell; is a larval pharyngeal gustatory receptor neuron
Child terms with annotated genes: larval posterior pharyngeal gustatory receptor neuron PP1 (7); larval posterior pharyngeal gustatory receptor neuron PP2 (7); larval posterior pharyngeal gustatory receptor neuron PP3 (9); larval posterior pharyngeal gustatory receptor neuron PP4 (8); larval posterior pharyngeal gustatory receptor neuron PP5 (2); larval posterior pharyngeal gustatory receptor neuron PP6 (2)

Genes expressed here (17):
- Gr39b (Gustatory receptor 39b): (third instar larval stage, in situ reporter) PMID:22031876
- Gr93c (Gustatory receptor 93c): (third instar larval stage, in situ reporter) PMID:22031876
- Gr94a (Gustatory receptor 94a): (third instar larval stage, in situ reporter) PMID:22031876
- Ir76b (Ionotropic receptor 76b): (third instar larval stage, in situ reporter) PMID:30315166
- Gr32a (Gustatory receptor 32a): (third instar larval stage, in situ reporter) PMID:22031876
- Gr28a (Gustatory receptor 28a): (third instar larval stage, in situ reporter) PMID:22031876; (third instar larval stage, in situ reporter) PMID:30086130
- Gr39a (Gustatory receptor 39a): (third instar larval stage, in situ reporter) PMID:22031876
- Gr33a (Gustatory receptor 33a): (third instar larval stage, in situ reporter) PMID:22031876
- Ir100a (Ionotropic receptor 100a): (third instar larval stage, in situ reporter) PMID:30315166
- Gr22b (Gustatory receptor 22b): (third instar larval stage, in situ reporter) PMID:22031876
- fuss (fussel): (third instar larval stage, immunohistochemistry) PMID:30730884
- Gr97a (Gustatory receptor 97a): (third instar larval stage, in situ reporter) PMID:22031876
- Gr43a (Gustatory receptor 43a): (third instar larval stage, in situ reporter) PMID:23850280
- Ir94g (Ionotropic receptor 94g): (third instar larval stage, in situ reporter) PMID:30315166
- Gr66a (Gustatory receptor 66a): (third instar larval stage, in situ reporter) PMID:22031876
- Ir92a (Ionotropic receptor 92a): (third instar larval stage, in situ reporter) PMID:30315166
- Gr93d (Gustatory receptor 93d): (third instar larval stage, in situ reporter) PMID:22031876
